GO term: adenylate cyclase-activating G protein-coupled bile acid receptor signaling pathway
Species: Bos taurus
Database: Gene Ontology annotations
Description: An adenylate cyclase-activating G protein-coupled receptor signaling pathway initiated by a ligand binding to a bile acid receptor on the surface of the target cell, and ending with the regulation of a downstream cellular process.
Identifier: GO:0038184
Parent terms: is a cell surface receptor signaling pathway; is a adenylate cyclase-activating G protein-coupled receptor signaling pathway; is a bile acid signaling pathway
Aspect: biological process
Evidence codes: IBA biological aspect of ancestor; IEA electronic annotation

Genes annotated directly (1):
- GPBAR1 (G protein-coupled bile acid receptor 1): involved in, IBA; IEA
